Organism: Danio rerio
Source: Alliance of Genome Resources disease annotations
Evidence codes: IEA electronic annotation

Associated genes (1):
- pqbp1 (polyglutamine binding protein 1): implicated via orthology, IEA based on PQBP1 (Hsa), Pqbp1 (Mmu), pqbp-1.1 (Cel)

Disease: Renpenning syndrome
An intellectual disability that is characterized by small head size (microcephaly), long narrow face, short stature, small testes, and intellectual deficit which follows X-linked inheritance and presents most often in males.
Identifier: DOID:0060179
Synonyms: Golabi-Ito-Hall syndrome; Hamel Cerebropalatocardiac Syndrome; MRX55; MRXS3; MRXS8; Porteous Syndrome
Parent terms: is a syndromic X-linked intellectual disability; is a X-linked recessive disease; is a cerebral palsy
